Organism: Caenorhabditis elegans
Source: GTRD 18.06
Method: at least one ChIP-seq meta-cluster of the factor in the promoter, -1000 to +100 bp from the transcription start site

Bound genes (78):
mex-1 K12H4.5 pdtf-1 set-21 prp-19 uncp-18 M01F1.9 ZK265.10 Y24D9A.10 F44E5.5 21ur-4914 plrg-1 his-67 cyn-4 C04A11.t1 H41C03.3 mrps-28 rpl-3 hsr-9 T02E1.9 nrde-2 rps-19 ZK994.t2 21ur-7809 mrck-1
K01G5.10 ftt-2 Y37A1B.336 sre-23 F44E5.4 C46C2.8 copz-1 Y24D9A.9 K10D2.5 ZK994.7 rab-7 Y37A1B.335 F31F7.5 F36H1.17 T06C12.16 F52D10.12 tasp-1 W03C9.9 his-61 alg-5 W03C9.5 tbc-14 atad-3 ZK484.10 sls-2.1
lin-54 Y38F2AR.14 F52D10.7 C18A11.13 21ur-2674 rpl-35 nspc-17 F30H5.4 Y43F8C.22 Y37A1B.332 Y37A1B.337 tos-1 rpl-7A mir-51 Y37A1B.333 rpl-12 T03F7.14 F31F7.6 T03F7.8 his-68 mir-52 21ur-9313 hsp-1 emb-1 his-62
ears-2 F32E10.10 ZK484.9

Factor: cog-1 (Homeobox domain-containing protein)
